Organism: Homo sapiens
Source: Gene Ontology annotations
Aspect: molecular function
Evidence codes: EXP inferred from experiment; IDA direct assay; IEA electronic annotation

Genes annotated directly (1):
- ABCB9 (ATP binding cassette subfamily B member 9): enables, IDA PMID:15863492; EXP PMID:17977821; EXP PMID:18434309; EXP PMID:22641697; 5 more

GO term: ABC-type oligopeptide transporter activity
Catalysis of the reaction: ATP + H2O + oligopeptide(out) = ADP + phosphate + oligopeptide(in).
Identifier: GO:0015421
Synonyms: ABC-type oligopeptide transporter; ATP-dependent oligopeptide transmembrane transporter activity
Parent terms: is a oligopeptide transmembrane transporter activity; is a ABC-type transporter activity
